absent germ cells
Mus musculus (genes given as human orthologs), Harmonizome dataset MPO Gene-Phenotype Associations

absence of germ cells, that is, any of the reproductive (generative) cells of a multicellular organism, whether they are undifferentiated or fully differentiated (Mammalian Phenotype Ontology, MP_0004806)

Link: http://www.informatics.jax.org/searches/Phat.cgi?id=MP:0004806
Set type: phenotype
Association: gene-phenotype associations from phenotyping studies of knockout mice
Measurement: association by various assays depending on phenotype

Genes (157):
DMRTC2, CIB1, TASP1, KL, SIX5, MSH5, PANK2, HCN2, CKS2, TDRD6, CNBD2, MEIOB, MOV10L1, MYBL1, KIT, PROKR2, SPATA22, KISS1, GAL3ST1, MEIG1, HOXA10, CLCN2, SYCP1, DNMT3L, PRDM1,
WT1, PAFAH1B1, MAD2L2, HORMAD1, FADS2, MSH4, MCM8, SAFB, CCNB1IP1, LOC101929327, RAD21L1, PATZ1, HOXA11, PIWIL1, BOLL, VRK1, FANCL, HMGA2, PLD6, NOBOX, HORMAD2, HMGA1, ATM, TDRKH, PSMC3IP,
NUPR1, GNPAT, REC8, SLC4A2, AFF4, CLPP, MEI1, BRCA2, TERB1, TPST2, MLH1, MAP2, BRCA1, AGPS, LHB, POLG, SIAH1, FSHR, NANOS3, SPMAP2, STRA8, ETV5, AKAP9, ZBTB16, ZC3HC1,
NBN, SMAD1, TDRD9, PIWIL2, YBX2, MEI4, GOLGA3, ADRM1, STAG3, CDK4, NR0B1, RXFP2, LHX3, HSP90AA1, SCMH1, INSL6, MLH3, RANBP9, FKBP6, MGAT2, TBPL1, GTF2A1, PCNA, PRDM9, TDRD1,
LMTK2, AK7, EHD1, DHH, SYCE3, SUN1, ATR, CDK2, BSG, SYCP3, LMNA, RBM5, SYCE1, APAF1, RNF17, KCNJ6, SYCP2, FANCM, IKBKG, KISS1R, TSC22D3, KITLG, SBF1, STX2, CLDN11,
P2RX1, SLX4, BMP8B, BMP4, PRDM14, AGTPBP1, CUL4A, NHLH2, EIF4G3, DMC1, SLC12A2, NME5, BAX, RXFP1, PPP1CC, AR, RANBP1, NUP210L, RNF8, UTP14C, IP6K1, GJA1, LIPE, SPO11, SLC19A2,
MORC1, FOXP3, ACVR2A, NANOS2, BCL2, SMC1B, PIN1
